Organism: Homo sapiens
Source: Enrichr library Rummagene kinases
Set type: gene sets mined from supplementary tables of open-access papers
Resource: https://rummagene.com/

Genes (75):
DKK4 ROR1 MRPL12 ATP11B CARMIL2 CADPS IL27RA RAP1GDS1 DAB1 TIMM50 CXCR6 ISLR2 USF2 WFDC1 RANBP9 PLPP2 SPNS2 ANP32D LRFN5 NANOGP8 HOXA10 SLC25A39 LRRC47 LDOC1 USP41P
PHF20 SLC27A3 ALOX15 HIPK1 PCID2 CA12 MRO NEK9 NUDT4 TAS2R40 OTX2 CCDC66 UTP20 HMGB2 FGF2 UBE3A ZNF639 MEGF11 CKAP5 DPP4 MOB3C TMSB4X HAPLN1 NUCB2 OXNAD1
CMTM4 CRTC1 LYPD5 AP1S1 ZNF260 GCK CPSF7 EGLN1 PTDSS1 OSBPL7 FGF17 GAA NANOG SLC25A31 FBXW8 NANOGP1 SMARCAL1 HGS KBTBD7 CIDEC USP18 SRPK1 CALHM5 EIF1 SUMF1

Gene list: PMC4521181-oncsis201520x8.pdf-64-TSSK3 TSSK3
Study: PMC4521181
